Latrodectus mactans: curated Gene Ontology annotations
Source: UniProt-GOA
Evidence codes: EXP inferred from experiment

extracellular region (cellular component, GO:0005576)
- P0DJE4 (Alpha-latrotoxin-Lm1a): located in, EXP PMID:22001442
